Organism: Xenopus laevis
Source: Alliance of Genome Resources disease annotations
Evidence codes: IEA electronic annotation

Associated genes (2):
- mcm4.L (minichromosome maintenance complex component 4 L homeolog): implicated via orthology, IEA based on MCM4 (Hsa)
- mcm4.S (minichromosome maintenance complex component 4 S homeolog): implicated via orthology, IEA based on MCM4 (Hsa)

Disease: immunodeficiency 54
A NK cell deficiency characterized by severe intra- and extrauterine growth retardation, microcephaly, decreased numbers of CD56(dim) natural killer cells, adrenal insufficiency, and recurrent viral infections that has material basis in homozygous or compound heterozygous mutation in the MCM4 gene on chromosome 8q11.21.
Identifier: DOID:0111967
Synonyms: familial isolated natural killer cell deficiency; IMD54; natural killer cell and glucocorticoid deficiency with DNA repair defect; NKCD; NKGCD; primary immunodeficiency due to MCM4 deficiency
Parent terms: is a autosomal recessive disease; is a NK cell deficiency; is a DNA Repair-Deficiency Disorders
